equilin CTD 00005912
Homo sapiens, Enrichr library DSigDB

Set type: genes related to a drug: targets, kinase assay hits, perturbation signatures and literature links
Resource: http://tanlab.ucdenver.edu/DSigDB/DSigDBv1.0/

Genes (13):
- NR3C1 (nuclear receptor subfamily 3 group C member 1)
- ABCB1 (ATP binding cassette subfamily B member 1)
- GSTP1 (glutathione S-transferase pi 1)
- TFF1 (trefoil factor 1)
- GFER (growth factor, augmenter of liver regeneration)
- AR (androgen receptor)
- GNA15 (G protein subunit alpha 15)
- ESR1 (estrogen receptor 1)
- RACGAP1 (Rac GTPase activating protein 1)
- TAAR1 (trace amine associated receptor 1)
- UTRN (utrophin)
- P4HB (prolyl 4-hydroxylase subunit beta)
- AKR1C4 (aldo-keto reductase family 1 member C4)
